Organism: Rattus norvegicus
Source: Rat Genome Database disease ontology annotations
Evidence codes: IDA direct assay; IEP expression pattern; ISO sequence orthology

Genes annotated directly (8):
- Iqgap1 (IQ motif containing GTPase activating protein 1): ISO from ClinVar PMID:25741868
- Cfb (complement factor B): ISO PMID:3875643
- C3 (complement C3): ISO PMID:3875643
- Ugp2 (UDP-glucose pyrophosphorylase 2): ISO from ClinVar PMID:25741868
- Mmp2 (matrix metallopeptidase 2): treatment, IDA PMID:23378729
- Plg (plasminogen): ISO PMID:9242524
- Ptafr (platelet-activating factor receptor): IEP PMID:15735601
- Cx3cr1 (C-X3-C motif chemokine receptor 1): ISO PMID:22692452

Further genes annotated to more specific terms (45):
Ccr3, Lamp2<em1>, Ccl20, Tlr2, Sack1h, Lck, Il4r, Afg3l2, Cyp2c6, Ccl7, Fas, Icam1, Osmr, Muc1, Irf1, Il13, Il6, Pla2g2a, Muc16, Tlr4, Tgfb1, Npsr1, Nrtn, Il1b, Tnf,
Il1rn, Lamp2, Tnc, Ifng, Il3, Ccl5, Col1a1, Ccr5, Itpr1, Ccl11, Ccl2, Il17a, Muc2, Scn8a, Muc5ac, Il10, RT1-CE13, Tlr9, Muc4, Adss1

Disease: conjunctivitis
A conjunctival disease characterized by an inflammation of the conjunctiva, the outermost layer of the eye and the inner surface of the eyelids.
Identifier: DOID:6195
Synonyms: conjunctivitides
Parent terms: is a conjunctival disease
Child terms with annotated genes: plasminogen deficiency type I (1); chronic conjunctivitis (31); keratoconjunctivitis (14); bacterial conjunctivitis (6)
